positive regulation of protein localization
Sus scrofa, Gene Ontology annotations

Any process that activates or increases the frequency, rate or extent of a protein localization.

Identifier: GO:1903829
Synonyms: positive regulation of cellular protein localisation; positive regulation of cellular protein localization; up regulation of cellular protein localisation; up regulation of cellular protein localization; up-regulation of cellular protein localisation; up-regulation of cellular protein localization
Parent terms: is a regulation of protein localization; is a positive regulation of biological process
Regulates: positively regulates intracellular protein localization
Child terms with annotated genes: positive regulation of protein transport (127); positive regulation of protein localization to lysosome (2); positive regulation of protein localization to cell-cell junction (3); positive regulation of protein localization to nucleus (46); positive regulation of protein localization to spindle pole body (1); positive regulation of protein localization to cilium (5); positive regulation of protein localization to mitochondrion (4); positive regulation of protein localization to cell periphery (45); positive regulation of protein localization to centrosome (6); positive regulation of protein localization to chromosome, telomeric region (1); positive regulation of protein localization to phagocytic vesicle (1); positive regulation of protein localization to kinetochore (2); positive regulation of protein localization to membrane (47); positive regulation of protein localization to endoplasmic reticulum (2); positive regulation of protein localization to endosome (10); positive regulation of protein localization to cell surface (10)
Aspect: biological process
Evidence codes: IEA electronic annotation; ISS sequence or structural similarity

Genes annotated directly (2):
- JUP (junction plakoglobin): involved in, IEA; ISS
- VIM (vimentin): involved in, ISS

Genes annotated directly: involved in, IEA (12):
- AMOTL2 (angiomotin like 2)
- CDH1 (cadherin 1)
- CDH2 (cadherin 2)
- DSC2 (desmocollin 2)
- DSP (desmoplakin)
- MAP1A (microtubule associated protein 1A)
- PRKAA1 (protein kinase AMP-activated catalytic subunit alpha 1)
- PRKAA2 (protein kinase AMP-activated catalytic subunit alpha 2)
- TERF2 (telomeric repeat binding factor 2)
- VPS35 (VPS35 retromer complex component)
- XIRP2 (xin actin binding repeat containing 2)
- ZDHHC18 (zinc finger DHHC-type palmitoyltransferase 18)

Further genes annotated to more specific terms (222):
CTNND1, ADCY8, RDX, PECAM1, CNPY4, PDZK1, NR1H4, F2RL1, JAK1, DSG3, ZDHHC5, CIB1, BICD1, CARD10, F2, RBP4, TMED10, DMAP1, NEUROD1, EMD, TLR2, DTX3L, C1QTNF3, PTPN23, DPP10,
FGG, IPO5, ABHD17C, ALDOA, BCAP31, WNT3A, TRIM28, GPER1, APC, MYO18A, DDRGK1, LRP4, GAS6, RANGRF, MESD, TGFB2, PIK3R1, GOLPH3L, SQSTM1, BAG3, B3GAT3, DOC2B, TERT, STX4, GPSM2,
TNFAIP6, CACNA2D1, AACS, SYTL4, PARD6A, ZPR1, CNST, TLR4, LARP7, MARK4, TCF7L2, APOE, OAZ2, CEP250, CROCC, FBXW7, EZR, ACSL3, XPO4, TGFB3, POFUT4, EGF, FRMD4A, ITGA3, RAPGEF3,
EPHA2, RFX6, TYROBP, LAMA1, TGFB1, HDAC3, OR51E2, PPIA, MSN, DSG1, MUSK, STAC3, PPP3CB, TMEM97, PLA2G6, STAC2, TREM2, VPS28, NF2, CDK1, EDEM2, ATP13A2, TFRC, TMEM35A, SPTBN1,
FERMT2, LRRC8A, WWTR1, KIF5B, WNK3, NNAT, BLK, ARF6, RIC3, MAVS, IRS2, CREBBP, TM7SF3, CACHD1, PKP1, YAP1, TM2D3, SLC2A2, ATP2B4, OAZ3, MLXIPL, PPID, SNCA, TOMM7, TRPM5,
CAPN10, PDCD10, ICE1, PLK3, SOX4, RAN, NUP62, ZFAND1, TARDBP, LAMTOR5, ZDHHC1, PRP4K, EXPH5, CCDC88A, FAM170A, MLLT6, SNX33, STAC, RPH3AL, ADAM9, ANG, ABHD17B, ABCG1, PARP9, IER3IP1,
LEP, TYK2, PLS1, PIAS1, GCG, ARRB1, AKAP5, FGD4, ITGB1, RAMP3, CLIP3, PIK3R2, PTPN22, UBR5, GPR137B, VIL1, NKD2, TMEM181, TRPV4, C2CD2L, PPARG, IL1A, EFNA5, RTN4, DZIP1,
ABCC8, SIRT6, POFUT3, CD81, ABHD17A, PCM1, HYAL2, ROCK2, APBB3, CENPQ, ARHGEF16, TRAPPC12, RACK1, HCLS1, CLN3, TNF, KIF20B, EDEM1, GSK3A, NUMA1, MEAK7, PGRMC1, EFCAB7, LIMK2, CD2AP,
SESN2, ISL1, CEP290, NGFR, CHP2, PRKCI, EDN1, CACNG4, TPR, MCU, PDX1, INS, CEP131, EIF4G1, RXRA, BAIAP3, GHRL, GNL3L, DRC4, TESK1, RIPOR1, EP300
